Set: Embolic Stroke
Species: Homo sapiens
Database: Harmonizome dataset DisGeNET Gene-Disease Associations
Link: https://www.disgenet.org/browser/0/1/0/C0262469
Set type: disease
Association: gene-disease associations curated from genetic association studies
Measurement: genetic association by data aggregation from genome-wide association and other genetic association studies

Genes (11):
IL4, F10, PLAT, PIK3CG, PROC, SLC25A14, ORM1, TMSB4X, CXCL2, PDE4D, SELP
